tofu-4 (Twenty One u-rna (21U-RNA) biogenesis Fouled Up)
Caenorhabditis elegans, TFLink, small- and large-scale evidence

Targets (18):
aex-5 ari-1.4 ccar-1 cdf-2 ctc-1 gpd-3 hsp-16.2 hsp-16.41 inx-7 myo-2 ntl-11 pck-2 pot-3 rps-25 sre-47 thoc-7 trd-1 vamp-8
